Gene set: OUMS23
Species: Homo sapiens
Database: Harmonizome dataset CCLE Cell Line Gene Expression Profiles
Description: cell line derived from large_intestine (Cancer Cell Line Encyclopedia)
Set type: cell line
Association: gene-cell line associations by differential expression of gene across cell lines
Measurement: gene expression by microarray

High expression (497):
SPMIP2, CFAP107, TAC3, REG3A, SPMIP9, SLC6A4, LRP2, AURKC, LYPD6, ABCG2, PTK7, GNAS-AS1, KPNA3, CCKBR, MPPE1, TAF6, SF3B1, COPB2, CCDC186, DSCR4, SAG, NUDT15, SPAM1, SALL4, ERVW-1,
SLC22A11, WFIKKN1, EDDM3B, PRAP1, SIRT4, PRTG, SLC25A36, SLC11A2, LMBR1L, HRC, C1orf105, SLC7A4, PPM1N, PDIA5, TFG, BORCS6, TPT1-AS1, MOCS1, TMEM131, RHOU, LIN28A, METTL21C, EDDM3A, PRR9, LOC100506358,
LRRC39, MS4A15, XAGE3, CLDN6, SP6, NLRP1, ATG9B, NRXN3, RAB11FIP4, PPP4R2, RTN2, SLC52A3, CLEC4GP1, WNT6, SMTNL2, MYL7, CYP19A1, MYL11, CLDN19, CASQ2, TMPRSS13, GOLGB1, CCR3, WBP4, PAGE4,
OR5V1, SEMA4C, IGDCC3, MROH9, KAT14, PIK3R4, CATSPERG, DGKD, RESF1, LOC100652824, C11orf16, DSCR8, DNAH3, WLS, CYP11A1, LINC00479, ZNF852, HOTAIR, OMG, ZSCAN16, FAM90A1, GDPD2, GMPPA, INSL4, SLC25A26,
ATP12A, LIG3, SVOPL, STON1, GALNT17, LOC100129620, FOLR1, ATIC, EPHA1, CXCR6, CAB39L, TRIM27, LY6G6D, FABP3, AKR1D1, IL9, ACE2, NLRP2, MSX2, PRSS8, PTPRU, KDM5B, CCDC17, ENDOU, XPNPEP2,
ALAD, NLRP4, MTRF1, TCF7L1, CNPY4, ERVFRD-1, H19, ZNF248, COG3, DOCK9, MYLIP, LYPD6B, RANBP10, ZNF331, SLC16A4, TRIM45, FRMD4B, LOC442028, STX3, FLACC1, RPL3L, HUNK, ATP11A, LMX1B, FBXL19,
CASTOR3P, WDR5B, IQGAP2, HSPBAP1, GALNT11, DNMT3L, RGS9, MUC15, BLOC1S4, EZHIP, HIC2, ZNF503-AS2, STYXL2, SLC13A3, ALPG, GCM1, PPBPP2, GJA5, PROSER1, PPM1H, CELA1, DPH3P1, ERC2, SLC38A9, OLFML3,
LINC01590, KCNK1, RAB17, UBQLNL, SPSB3, GLB1L, IGF2R, L1TD1, SIGLEC6, BCAR4, PRSS35, OBSL1, ZNF707, NFE2L3, CHST13, H4C7, PAQR6, SLC66A1, CCDC126, COG2, BNIPL, GUCY1B2, TNNT2, LY6G6C, SERINC5,
IGFL2, SPSB4, CST5, C12orf56, BICD1, PGM3, CST1, GRHL3, PSEN2, PPY2P, SLC28A2, ALPI, BMP7, GIP, POMT2, DCTN5, ATP6V1C2, SPRR2G, NUP133, ST3GAL6, TMEM245, NLRP7, LYPLA2, ZDHHC18, VTCN1,
GARIN1A, APOA2, SLC13A4, HOXC6, SPMIP5, TMEM39A, NAXD, ABCA4, SPDYA, GALT, SNTN, TMEM41B, MORN3, RALBP1, BAMBI, ZNF816, IFNA6, EBLN2, ALG1, SPRY3, SIGLEC5, HPN, TRPM7, MAGEA8, CENATAC,
SLC27A6, HPD, AMT, ARHGEF26-AS1, SLC2A3, SLC16A1, RASL12, MTA3, SLC7A8, FLVCR2, EFNA1, CLCNKB, FOXH1, WAC, RGL2, CALCOCO1, UGT3A1, GXYLT2, RYBP, SLC22A23, UBAC2, SPTLC3, PEG3-AS1, ACP3, SLC49A4,
TMEM52B, LY6S-AS1, DSC2, DECR2, GOLGA5, SMAGP, ENC1, DES, GABARAPL1, OCEL1, SERPINI1, SLCO2A1, UBQLN3, ZSCAN4, DUSP13B, KATNIP, SH3GL3, BMP4, DYSF, DNMT3B, CST4, MAP3K8, TMEM51-AS1, UTP6, SLC7A7,
LOC401176, NDRG2, ERCC6L2-AS1, PDZD2, REEP1, CERS4, APOE, GBA3, EYA2, MINAR1, LINC00470, CDADC1, SLCO2B1, ZNF641, ANKZF1, PP14571, PLA2G2A, ZNF79, MBNL3, C1QTNF6, EDAR, SSC4D, MANBA, TACC2, INMT,
MED12L, LMBRD1, KRABD5, DRC3, SMPDL3A, ZBED6, ADCK1, SLC60A2, EZR, TBC1D17, LINC00540, PCSK7, CST2, MTUS2, C3orf52, CFAP44, ANKRD6, PDPK1, RASGRF1, CCDC150, SLC20A2, FAM76A, LAMA1, ARHGAP44, ARHGAP12,
SLC41A3, PHLDB3, ABCD4, APOC3, CFAP91, PEG3, PPP1R21, GPALPP1, TGFBR3, ZNF137P, ZNRF3, CRY2, GTF2H5, MYH6, GLI3, MFSD11, GABRA3, PACSIN3, TEX29, TPD52L1, MOGS, TMEM167A, PIWIL4, TCL1B, MYH10,
GET4, SLC6A16, PTCH1, UPK1A, ZG16, RNFT2, PLTP, XKR4, TBR1, IL36RN, CRH, TMEM37, HSD3B1, HSPB8, ZFYVE26, IGSF9, HOXA1, ARID3A, ARPC2, TRIM24, COG7, LOC100129550, ZNF611, ZFHX3, TFAP2C,
CLCN5, CALHM4, SUPT20H, LRRC37B, ZNF385C, PYGM, OTX2, ANKS1A, SIL1, SPACA6, PPT2, MERTK, NYNRIN, ABHD16A, SERPINA5, GASK1A, ATP6V1B1, GTF3C2, ITGB5, SERPING1, PTPRG, WHR1, TTC29, LAPTM4B, PABPC1L,
MBD4, SULT2A1, PTN, DNAH14, C3orf85, IGDCC4, ACTN3, DHX36, FZD7, VRK3, GLDN, KANK4, IDH1, LOC441666, ARHGAP28, MMADHC, GBGT1, ASB3, LYG2, ISM2, DCUN1D3, SYNPR, PCAT6, MCOLN3, HMGCL,
ACSF2, SRRM2, NIF3L1, NAA35, LRCH1, NECTIN2, GHRLOS, KDM1A, SLC1A6, STX5, ABCA7, PIBF1, LINC00173, MYOM1, MRPL3, LINC01599, MYO7A, LOC388692, HSD17B1, MSX1, ADGRD1, OVOL1, LINC02901, UTP14C, BAG4,
AKAP13, FUT4, ZNF496, QPRT, LYPLAL1, GNPDA1, SLC35F5, CKMT2, DHDDS, ETV3, LOC100505782, C6orf163, CYP3A7, CDKN1C, SUCLA2, TTTY5, USHBP1, PALM3, TMEM88, RASL11B, TESK2, HOXA-AS3

Low expression (312):
MARCHF5, TSSK2, LANCL1, ZBED11, DCK, AK3, CRABP1, IER3IP1, OOSP2, MAP3K2, SKA2, RELA, GIT1, RFESD, E2F7, FBXL5, THAP5, CEP55, TERF2IP, SEC11C, LCOR, TTC33, DAZAP2, ARHGAP11A, IGSF21,
ZHX1, KPNB1, SAP30, PTEN, UBE2A, TIFA, KMT5A, NEUROD2, CALHM6, DENND1B, KLHL8, ARHGDIA, CST8, VPS4A, CFAP97, OTP, FRMPD3, NEK4, VEZF1, TCHP, YWHAG, PHF19, MBNL1, OTOS, TOMM22,
PRKAA1, TLX2, C4orf33, MANEA, CLPTM1L, TMED2, NOC3L, ENAM, KIF11, UGT2A3, UBR7, OLIG1, MZT2B, MMGT1, STX10, UCN2, SRI, LINC00471, LNPEP, NGFR, DENND6A, ARPP19, STK39, UBE3A, SESTD1,
KRTAP4-8, TLE5, ANGPT2, EPCIP, GBP1P1, PGK1, FAM170A, ZNF491, MAT2B, PLA2G2D, CDK17, SPCS1, LOC730236, GLUD1, DENND11, CDKN2C, CYB5R4, GK, PRPF18, BPIFA3, BRIP1, PRKAR1A, VBP1, RGS12, TCF19,
SPOP, CHRD, PDS5A, KBTBD4, TESK1, ZXDB, UBE2B, BRINP2, MEGF9, RPP30, COX7B, ADCY3, NDUFA1, SNAPIN, PLG, PCDH20, TRIM47, ZZEF1, ATAD1, RAP1GDS1, LOC646214, POLR3G, NYAP2, PPTC7, MACIR,
HCFC2, CHRNA5, FOXP1-IT1, SPZ1, HIPK3, CCDC85B, F8, NEDD1, H1-8, UBE2G1, BHMT2, ZFP91, PDAP1, LIPA, NEK1, TTLL11, LOC100505501, AIMP1, KRT78, DPM3, JOSD1, IGLV9-49, JPT1, VN1R2, TMA16,
EIF1, TRAV8-6, SPNS3, DGCR11, DIRAS1, HPRT1, TM9SF3, BHLHE23, PSMB8, PAK2, NDUFAF8, IFIT5, EIF4E, FBXO41, NABP2, H4C6, CCDC159, CEP20, ADARB2, PRIMPOL, DPYSL4, SEMG1, NIFK, BBS7, CAPZA2,
ZNF343, BTN3A1, LRRC31, INKA1, C1QTNF7, PKD2L2, XRRA1, EDN2, LSM11, ASPN, CNOT7, DSTNP2, FLG2, NSD2, LILRB2, RRN3, ABCA6, XIAP, CHAC2, SPART-AS1, SRGAP3-AS2, RAB28, CASC3, RBM3, POLR3GL,
CPB1, NAP1L1, ITGAE, ZNF213, ZCCHC2, HCN1, CWH43, KCNC3, RRM2, CMPK1, SF3B3, RAVER1, DEMA1, TACO1, PSMB10, SNX22, GDAP1, FRY-AS1, MOB3A, TAPT1, ABCA2, PRPS2, KCNK2, ZNF367, BCL7B,
TMEM267, BLTP3B, PRPS1, GNPDA2, TK2, AP1M1, DECR1, CHMP7, COX6A2, MAP3K4, MS4A12, TP53TG1, CMC4, RCAN1, CYP17A1, FYTTD1, TDRD6, ARK2N, INSYN1, RELN, SNX25, TXNL4A, SCNN1D, RBFA, ACOD1,
KDSR, PBK, MAGIX, LYSMD2, SMOC1, PCGF5, CDC27, MTMR4, EXOSC6, IDH3A, PA2G4, C1orf53, TUBA4B, BEND7, SPTA1, CENPM, PRKACA, ERG, CNP, DDX60L, POLH, ZMAT1, NHERF2, EMC6, UBQLN2,
MYO5A, IFI35, GNAO1-AS1, INSC, COL24A1, BAZ1B, PKN1, RASA3, LOC100128361, ALCAM, INTS14, TBC1D30, HR, SH2B3, SDR16C5, CMTM2, GFI1B, EXOSC9, CCKAR, EMILIN1, SH3BGRL, KLHL2, LRRK2, FGA, UCK1,
VMA21, PXMP2, RTBDN, MEAF6, TAF9B, SHC4, IRF2, FAM186B, FLJ41757, FMR1, GALNTL5, PLCD4
